Organism: Arabidopsis thaliana
Source: Plant Cistrome DAP-seq (O'Malley et al. 2016)
Assay: DAP-seq on PCR-amplified, unmethylated leaf genomic DNA
Peaks: 1052
Target rule: peak summit from 1,000 bp upstream to 200 bp downstream of the gene start

Genes with a peak near their start (335):
AT3G11770, RIC5, AT2G29930, CRK13, AT3G49051, AT4G32440, CKS, MGT3, YUC8, DBE1, AT4G31070, RLP20, AT5G35610, AT1G70030, AT1G78720, ABCC5, AT3G58450, AT3G53940, AT4G31460, OPR2, UGT72E2, CYP86C2, AT3G51980, AT1G50070, AT4G15040,
AT5G18910, AT2G21920, AT1G80250, GLTP1, OFP17, AT2G20760, VSP1, AT1G53550, AT4G32930, AT5G60060, RALFL19, PIPK11, IAA18, AT2G27670, AT3G15960, AT5G10660, CYCA3;3, AT3G49725, AT3G02100, scpl36, AT4G34770, ABCI16, BCS1, AT1G23780, CCL,
CLE10, AT3G21590, AT4G00560, AT2G34890, AT3G19508, PDLP8, AT4G01130, PUP6, BHLH101, MYB49, AT4G37409, AT2G21440, ELIP2, AT5G24810, SDH1-2, AT3G13010, AT2G42900, AT1G58037, iqd2, MYB85, AT3G59490, SUMO1, CYP711A1, G3Pp2, AT4G38250,
WRKY25, UBP19, CAF2, AT2G44090, NRPD1A, AT4G33150, NMNAT, AT3G57720, PTEN1, AFB2, AT5G18920, AT4G10507, ACR8, AT1G70380, AT1G61470, SGR2, AT4G05265, ICK1, GATA23, AT3G51990, FLS5, AT5G65040, AT5G66070, AIP3, AT3G02670,
APX3, AT1G60505, AT5G57730, AT1G34490, CYP704A1, AT4G10820, AT1G70880, AT1G08790, AT1G80245, AT3G06880, AT1G64020, AT4G17700, NFD4, ISA1, MIR822, AT5G24820, AT4G09120, AT3G49440, BIP3, DES-1-LIKE, AT2G43960, BPS3, AT3G04200, AT3G17530, AT5G18420,
AT4G22640, AT4G30310, LCR54, AT2G18330, ABAP1, PYD1, AT2G34380, AT2G46170, AT5G25102, AT5G67540, SmD3, AT3G16850, AT1G03990, AT5G05050, ABCC10, CGL1, AT5G03944, PAB2, AT2G42180, AT5G37050, AT2G10450, MIOX2, AT3G05060, AT4G23580, CDKC;1,
AT4G39670, BG3, SLK2, IPS1, AT1G21350, AT1G08040, AT5G51260, AT1G30320, AT1G21140, AT5G42850, AT1G09230, AT5G62800, PDE337, AT3G01190, AT4G32785, AT4G11910, HA8, AT3G21781, AT1G64010, AT1G01453, AT4G30670, PRK, RBOHB, AT5G24940, AT1G78940,
AT5G19870, GAD5, TASIR-ARF, SAL2, AT3G15040, HR4, AT4G12950, HEMB1, UGT76C1, NSP5, AT5G22270, AT3G53310, AT1G49110, AT5G10340, GBF2, AT3G62260, AT1G26590, ACD1, PAB1, AT1G31550, AT4G10860, SNOR105, IAA29, EFR, AT4G38552,
AT2G43700, AT3G32040, AT2G01023, GGP3, AT4G34930, AT1G27050, NIP1;2, AT4G09970, PSY1, AT3G06890, AT3G04350, DPE1, AT3G58020, AT1G31780, GCL2, GSNAP, AT1G28040, AT5G07090, EIR1, AIRP1, AT4G05494, AT5G26130, RPN12b, STN7, HDG7,
AT3G58820, AT3G59240, EMB2758, DXR, AT5G42050, AT2G08986, MYC3, AT3G28610, OBP4, AT4G32924, AT1G63522, HIR2, AT4G05270, AT4G10360, RD19, AT4G26830, PAP1, LCR38, XYL4, AT4G30872, AT5G41614, AT5G46105, AT4G32790, AT1G80150, AT1G73320,
AT4G17560, SEC15A, AT3G58210, AT1G26800, AT2G23400, UGT73C2, AT1G22660, AT3G45760, AT1G34050, AT1G08125, AT5G15570, LAC10, SKIP1, AT3G43750, ECHIA, AT2G42190, RCAR1, AT1G49032, MYB16, EDD1, AT1G66130, AT4G18970, AT4G05240, AT3G01202, AT5G14990,
RLP50, AT5G25430, NHL25, AT2G35430, AT3G03845, U6-29, AT4G03290, BIP2, AT1G43666, AT3G20220, AT4G00780, AT5G16920, AT4G17830, AT2G14500, BAG2, GAMMA-VPE, SK21, ABCA8, GSTF4, GAE5, scpl29, AT5G07820, CNGC9, AT3G20200, AT4G38560,
AT5G67640, BGLU46, HO4, AT1G02670, SK42, AT1G26650, ChiC, AT4G33720, AT3G48180, AT5G01215, PRK5, AT3G50674, XTH19, RR20, AT3G44006, AT2G23790, TSD2, AT5G38386, CKL13, AT1G63530, PHV, FHY1, AT3G58440, AT3G28510, GSTF12,
AT3G41979, YSL2, TBL11, ILL5, CLE9, CEN2, AT5G46490, AT5G39390, AT5G57510, AT3G07150

Regulon: NAC080 binding targets
Family: NAC
Product: NAC domain containing protein 80
GEO sample: GSM1925564
